Transcription factor: PRDM4 (PR/SET domain 4)
Species: Homo sapiens
Database: ChEA3, Enrichr query co-occurrence library
Content: the 300 genes that most often appear with the factor in gene lists submitted for enrichment analysis

Co-occurring genes (298):
NCOA3, BHLHE40, TRAF3, KLF6, CTDSP2, ITM2C, PDPK1, EGR1, POLR1B, JUN, PITRM1, DUSP12, PXDN, HOOK2, CDKN1A, PRNP, LRIG1, SERPINB8, PKN1, MYC, DDR2, EPRS1, SRCAP, FEM1C, POLR1G,
ARID5B, CEMIP2, DDIT4, SLC38A2, CITED2, FOS, AURKB, HOOK1, EFNA2, HHAT, NDRG1, HIF1A, SMAD3, CELSR1, DICER1, SLC25A21, MELTF, GADD45A, BTG2, CHD7, KLF3, IRS2, DNPEP, BTG1, ERRFI1,
GNPDA1, CHD6, LCOR, ATF3, HSPA8, SGK1, KLF4, IFRD1, TFRC, FLNB, CCND1, DPYSL2, AFF4, SMAD7, MCL1, PIK3R1, CAPN2, ETS2, SLC7A5, SLC20A1, ID2, NR1D2, GADD45B, PHLDA1, B3GNT2,
MRPS12, CDK17, ZFP36L1, MAPK6, FOXO3, CISD2, RHOB, GTPBP4, BRD2, DUSP6, DDIT3, PFKFB3, ETS1, SQSTM1, FANCA, OSER1, PCDHB16, IVNS1ABP, RGS2, LAMC1, MMD, TRIB1, MYH9, PTP4A1, AHNAK,
MAT2A, HMOX1, KPNB1, PPP1R15A, TSC22D2, TXNIP, NFKB1, CDK6, ZFHX3, VEGFA, MEF2D, MXD1, PPRC1, HECA, CEBPB, HBP1, PLK2, ZMIZ1, JARID2, EIF1, BMPR2, DDX21, JUNB, KLF7, ELK4,
MLF2, ROCK2, KBTBD2, SIRT1, TGIF1, HIPK3, TIPARP, HIVEP2, E2F3, IGF2R, COLEC11, NUP153, DHX15, RTN4, ATF4, BAZ2A, TNS3, HECTD1, YWHAZ, AGO2, AKT3, EEA1, ELK3, DDX3X, KLF10,
KLF9, NFATC3, NR3C1, CLTC, FOSL2, FZD9, E2F7, GSK3B, ANKRD12, SLC2A1, SOCS2, TRIM8, FNDC3B, ID3, HSPH1, CCND2, MAFG, LONP1, TLE4, EIF4B, NAP1L1, GDF15, BCL2, STAT1, WEE1,
CD164, FASN, HSP90AA1, LPP, CREBRF, STAT3, FN1, EFNB2, NFKBIA, CD44, ATP2A2, JMJD1C, XBP1P1, SMAD2, HBEGF, PIGU, GNA13, ARHGEF3, FOXJ3, GNS, NFIL3, CLOCK, CPEB4, PAFAH1B1, AHR,
IL6ST, ATF6, KDM3A, JOSD1, EIF6, CUL3, VIM, SLC2A3, LPIN1, SLC38A1, CPEB2, KLF13, ATP2B1, VEZF1, GATD3, ZFP36L2, DUSP5, CSTB, NRIP1, ZMAT3, FOXO1, SLC7A1, SRSF1, YWHAQ, PGF,
VCL, NEDD4L, PLPPR3, HNRNPU, DMTF1, LDLR, CHD1, SMARCC1, MDM2, CRK, ACTG1, PABPC1, CEBPD, HSPA9, DYRK1A, SPRED1, ARID1A, STAT2, IARS1, STX3, SERBP1, IRF2BP2, INSIG1, WNK1, IQGAP1,
ITPRID2, RERE, CEBPG, SIPA1L2, BCL6, YPEL5, EHD1, PIM3, THBS1, MBNL1, UGCG, DEK, FERMT2, NABP1, HSPA5, LMNA, DHX8, BRIP1, HMGA1, ABL2, NR4A2, PHC2, FOXK1, MTMR3, RRM2,
ATXN1, JUND, ATP1B1, GCLC, IRF1, HIVEP1, FHIP2A, ATXN2, NCKAP1, ZBTB10, RNF38, YRDC, TACC1, MBNL2, TCF7L2, PTP4A3, CCN2, SBNO1, NFAT5, CCDC6, ELL2, EP300, LRRFIP1
